germ-line stem-cell niche homeostasis (GO:0060250)
Drosophila melanogaster, FlyEnrichr library GO Biological Process GeneRIF

Set type: genes linked to the term through PubMed papers that mention both

Genes (18):
aub bab1 bam Cbl dpp hh hpo InR lolal Lsd-1 Ote psq Rac1 Sxl mTor Trl woc zfh1
